Organism: Danio rerio
Source: FishEnrichr library Phenotype GeneRIF Predicted zscore
Set type: genes predicted for the term from their co-expression with genes already linked to it

Genes (57):
atp1a1a.5, boc, cnn2, col18a1a, cxcl12b, ddc, dla, dlc, dld, ednraa, ewsr1a, fgfr2, foxc1a, foxc1b, gata2a, gli2a, hnf1ba, hoxb4a, hoxc9a, hoxd4a, il7r, isl2a, lfng, lrp2a, mdka,
meis3, naca, net1, neurog1, nod2, notch3, pax8, phox2bb, plod1a, pou3f2b, ptch2, ren, rpl22, rpl22l1, rpl3, rpl36, rpl5a, rps19, slc12a3, slc26a6l1, slc4a2a, slc9a3.2, smad1, socs1a, stab2,
tfap2a, tmsb4x, tnnt3a, wls, wnt9b, yap1, znf503

Gene set: regulation of chemokine activity
